SYN1 (Homo sapiens): relations recorded in MSigDB transcription factor motif sets

SYN1 has its expression controlled by BACH1 [PMID 36096218]; GATA1; GATA2; GATA3; JUN; KAT2B; LMO2; NFE2; SP1.